Organism: Gallus gallus
Source: Gene Ontology annotations
Aspect: molecular function
Evidence codes: IBA biological aspect of ancestor; IEA electronic annotation

Genes annotated directly (5):
- SLC12A7 (solute carrier family 12 member 7): enables, IEA; IBA
- SLC12A4 (solute carrier family 12 member 4): enables, IEA; IBA
- SLC12A9 (solute carrier family 12 member 9): enables, IBA
- SLC12A8 (solute carrier family 12 member 8): enables, IBA
- SLC12A5: enables, IEA; IBA

Further genes annotated to more specific terms (3):
SLC12A1, SLC12A2, SLC12A3

GO term: potassium:chloride symporter activity
Enables the transfer of a solute or solutes from one side of a membrane to the other according to the reaction: K+(out) + Cl-(out) = K+(in) + Cl-(in).
Identifier: GO:0015379
Parent terms: is a potassium ion transmembrane transporter activity; is a chloride:monoatomic cation symporter activity
Child terms with annotated genes: sodium:potassium:chloride symporter activity (3)
